# myosin binding

Organism: Candida albicans SC5314
Source: Gene Ontology annotations
Aspect: molecular function
Evidence codes: IEA electronic annotation

Binding to a myosin; myosins are any of a superfamily of molecular motor proteins that bind to actin and use the energy of ATP hydrolysis to generate force and movement along actin filaments.

Genes annotated directly (1):
- CAALFM_CR04830CA (uncharacterized protein): enables, IEA

Further genes annotated to more specific terms (3):
- CAALFM_C700140CA (uncharacterized protein)
- CAALFM_C503370CA (uncharacterized protein)
- SRO77 (putative Rab GTPase-binding protein)

Identifier: GO:0017022
Parent terms: is a cytoskeletal protein binding
Child terms with annotated genes: myosin I binding (1); myosin heavy chain binding (1); myosin II binding (1)
